UPK3A (Homo sapiens): relations recorded in MSigDB transcription factor motif sets

UPK3A has its expression controlled by POU2F1; SP1; TCF3; TP53.